Charcot-Marie-Tooth disease type 2D
Drosophila melanogaster, Alliance of Genome Resources disease annotations

A Charcot-Marie-Tooth disease type 2 that has material basis in mutation in the GARS1 gene.

Identifier: DOID:0110164
Synonyms: autosomal dominant Charcot-Marie-Tooth disease type 2D; Charcot-Marie-Tooth disease, axonal, Type 2D; Charcot-Marie-Tooth disease, neuronal, Type 2D; Charcot-Marie-Tooth neuropathy, type 2D; CMT2D
Parent terms: is a Charcot-Marie-Tooth disease type 2; is a autosomal dominant disease
Evidence codes: IEA electronic annotation

Associated genes (1):
- GlyRS (Glycyl-tRNA synthetase): implicated, CEA (P{UAS-GlyRS.P234KY-2}unspecified) PMID:29520219; CEC (P{UAS-GlyRS.P234KY.HA}unspecified) PMID:36890170 | implicated via orthology, IEA based on GARS1 (Hsa), GRS1 (Sce), Gars1 (Mmu)
